# arthrogryposis multiplex congenita-7, X-linked

Organism: Homo sapiens
Source: Rat Genome Database disease ontology annotations
Evidence codes: IAGP association of genotype and phenotype

An X-linked recessive disorder characterized by the development of joint contractures in utero. Caused by hemizygous mutation in the THOC2 gene on chromosome Xq25.

Genes annotated directly (1):
- THOC2 (THO complex subunit 2): IAGP from OMIM; IAGP from ClinVar PMID:25741868

Identifier: DOID:9009090
Synonyms: AMC7
Parent terms: is a arthrogryposis multiplex congenita
